Organism: Drosophila melanogaster
Source: Gene Ontology annotations
Aspect: biological process
Evidence codes: IGI genetic interaction; IMP mutant phenotype; TAS traceable author statement

Genes annotated directly (13):
- Arr2 (Arrestin 2): involved in, IMP PMID:10339543; IGI with Arr1 PMID:8316831; IMP PMID:8316831
- ninaC (neither inactivation nor afterpotential C): involved in, IMP PMID:10321249; TAS PMID:10611962; IMP PMID:9822721; TAS PMID:9822721
- rdgC (retinal degeneration C): involved in, IMP PMID:11754840
- rdgA (retinal degeneration A): involved in, IGI with trp PMID:10798401
- Camta (Calmodulin-binding transcription activator): involved in, IMP PMID:11925432
- inaC (inactivation no afterpotential C): involved in, TAS PMID:10611962; TAS PMID:11707492; IMP PMID:1961249; IMP PMID:1962207; 2 more
- Arr1 (Arrestin 1): involved in, TAS PMID:10611962; IGI with Arr2 PMID:8316831
- Gbeta76C (G protein beta subunit 76C): involved in, TAS PMID:10611962; TAS PMID:8570597
- rdgB (retinal degeneration B): involved in, TAS PMID:10611962; IMP PMID:9334340
- Cam (Calmodulin): involved in, TAS PMID:10611962
- ktub (king tubby): involved in, IMP PMID:23228091
- inaD (inactivation no afterpotential D): involved in, IMP PMID:7826638
- Fbxl4 (F box and leucine-rich-repeat gene 4): involved in, IMP PMID:11925432

Further genes annotated to more specific terms (2):
- Galphaq (G protein alpha subunit q)
- Gprk1 (G protein-coupled receptor kinase 1)

GO term: negative regulation of opsin-mediated signaling pathway
The process of restoring the photoreceptor cell to its unexcited state after termination of the stimulus (photon).
Identifier: GO:0016059
Parent terms: is a regulation of opsin-mediated signaling pathway; is a negative regulation of response to external stimulus; is a negative regulation of G protein-coupled receptor signaling pathway
Regulates: negatively regulates G protein-coupled opsin signaling pathway
Child terms with annotated genes: negative regulation of phospholipase C-activating phototransduction signaling pathway (5)
